Organism: Sus scrofa
Source: Gene Ontology annotations
Aspect: biological process
Evidence codes: IBA biological aspect of ancestor; IEA electronic annotation; ISS sequence or structural similarity

Genes annotated directly (5):
- RUNX3 (RUNX family transcription factor 3): involved in, IBA
- SOX9 (SRY-box transcription factor 9): involved in, IBA; IEA; ISS
- MEF2C (myocyte enhancer factor 2C): involved in, ISS
- TGFB1 (transforming growth factor beta 1): involved in, ISS; IEA
- CCN3 (cellular communication network factor 3): involved in, IBA; IEA

Genes annotated directly: involved in, IEA (16):
- SLC26A2 (solute carrier family 26 member 2)
- WNT5B (Wnt family member 5B)
- BMPR1B (bone morphogenetic protein receptor type 1B)
- BMP2 (bone morphogenetic protein 2)
- CREB3L2 (cAMP responsive element binding protein 3 like 2)
- HMGA2 (high mobility group AT-hook 2)
- ADAMTS12 (ADAM metallopeptidase with thrombospondin type 1 motif 12)
- WNT2B (Wnt family member 2B)
- WNT10B (Wnt family member 10B)
- NFIB (nuclear factor I B)
- WNT7A (Wnt family member 7A)
- NPR2 (natriuretic peptide receptor 2)
- OSR1 (odd-skipped related transcription factor 1)
- SNX19 (sorting nexin 19)
- RB1 (RB transcriptional corepressor 1)
- ADAMTS7 (ADAM metallopeptidase with thrombospondin type 1 motif 7)

Further genes annotated to more specific terms (5):
- ATF2 (activating transcription factor 2)
- NPPC (natriuretic peptide C)
- RARG (retinoic acid receptor gamma)
- SULF1 (sulfatase 1)
- SULF2 (sulfatase 2)

GO term: chondrocyte differentiation
The process in which a chondroblast acquires specialized structural and/or functional features of a chondrocyte. A chondrocyte is a polymorphic cell that forms cartilage.
Identifier: GO:0002062
Parent terms: is a cell differentiation; part of cartilage development
Child terms with annotated genes: chondrocyte development (4); chondrocyte differentiation involved in endochondral bone morphogenesis (4)
